Organism: Xenopus tropicalis
Source: Alliance of Genome Resources disease annotations
Evidence codes: IEA electronic annotation

Associated genes (1):
- prorp (protein only RNase P catalytic subunit): implicated via orthology, IEA based on PRORP (Hsa), mldr (Dme)

Disease: combined oxidative phosphorylation deficiency 54
A combined oxidative phosphorylation deficiency that has material basis in homozygous or compound heterozygous mutation in the PRORP gene on chromosome 14q13.
Identifier: DOID:0070427
Synonyms: COXPD54; PRORP-RELATED CONDITION
Parent terms: is a autosomal recessive disease; is a combined oxidative phosphorylation deficiency
